C8A (Homo sapiens): relations recorded in MSigDB transcription factor motif sets

C8A has its expression controlled by HNF1A; HNF4A; HOXA4; LEF1; NR1H4; PDX1; PITX2; VSX1.